Gene signatures from one study
Organism: Homo sapiens
Source: MSigDB 2026.2.Hs, chemical and genetic perturbations

24 genes: ADA, ANXA5, CD7, CFL1, CTTN, EIF5A2, FOXL2, HMGA2, IGF2BP2, LCK, LDHA, LGALS1, MAD1L1, MEI1, MET, PASK, PITX1, PLOD2, PRPS1, RRAS2, RYR2, STIP1, VAMP1, ZFP42
These are: Telomere-related genes forming a composite risk score whose higher values are associated with poorer overall survival in head and neck squamous cell carcinoma. Source: https://links.lww.com/MD/O694.
Set name: WEI_TELOMERE_RELATED_HNSCC_PROGNOSTIC_SIGNATURE

Publication: Wei Z et al., PMID 40258723
Abstract: This gene set represents a 24-gene telomere-related gene (TRG) signature developed to predict the prognosis and immune landscape of head and neck squamous cell carcinoma (HNSCC). Using machine learning on data from TCGA and GEO, researchers established a risk-scoring model that classifies patients into high- and low-risk categories. The signature demonstrated strong predictive accuracy, with 3-year and 5-year survival ROC AUC values of 0.734 and 0.711, respectively. Patients in the low-risk group exhibited significantly better survival outcomes, characterized by higher immune scores, increased immune cell infiltration, and a superior response to immunotherapy. Furthermore, through Mendelian randomization, the study identified a potential causal link between MAD1L1 expression and HNSCC development.
